PMC3174986__F3
Homo sapiens, Harmonizome dataset PFOCR Pathway Figure Associations 2024

Plasmodium falciparum-Infected Erythrocytes and IL-12/IL-18 Induce Diverse Transcriptomes in Human NK Cells: IFNA/B Pathway versus TREM Signaling (Pathway Figure Optical Character Recognition, )

Study: PMC3174986
Link: https://pfocr.wikipathways.org/figures/PMC3174986__F3.html
Set type: pathway
Association: protein-pathway associations extracted from figures in published literature
Measurement: association by literature curation

Genes (10):
STAT1, IFIT3, PSMB8, PIAS1, STAT2, IFNG, IFI35, IRF9, IFIT1, IRF1
